Organism: Saccharomyces cerevisiae S288C
Source: Alliance of Genome Resources disease annotations
Evidence codes: IEA electronic annotation

Associated genes (1):
- FUM1: implicated via orthology, IEA based on FH (Hsa)

Disease: fumarase deficiency
An amino acid metabolic disorder characterized by metabolic acidosis, elevated levels of fumaric acid in the urine, early-onset hypotonia, profound psychomotor retardation, and brain abnormalities that has material basis in homozygous or compound heterozygous mutation in FH on 1q43.
Identifier: DOID:0111261
Synonyms: FMRD; fumarate hydratase deficiency; fumaric aciduria
Parent terms: is a autosomal recessive disease; is a Muscle Hypotonia; is a Psychomotor Disorders; is a amino acid metabolic disorder
